Compounds and their targets, Probes & Drugs
Organism: Homo sapiens
Each line gives the genes, then the name.

SSTR1 (biochemical pActivity 7.16) -> PD184963
SSTR1 (biochemical pActivity 7.48); SSTR3 (biochemical pActivity 6.46) -> Des-AA1,2,5-[D-Trp8,IAmp9]SRIF CH-275
SSTR1 (biochemical pActivity 7.6) -> PD184961
SSTR1 (biochemical pActivity 7.64) -> PD184981
SSTR1 (biochemical pActivity 7.8); SSTR4 (biochemical pActivity 6.42) -> Des-AA1,2,5-[IAmp9,Tyr11]-SRIF
SSTR1 (biochemical pActivity 7.82); SSTR3 (biochemical pActivity 6.3) -> Des-AA1,5-[Tyr2,D-Trp8,IAmp9]Cbm-SRIF
SSTR1 (biochemical pActivity 7.85) -> PD086154
SSTR1 (biochemical pActivity 7.85) -> PD184955
SSTR1 (biochemical pActivity 7.85; cellular pActivity 7.48) -> CHEMBL556949
SSTR1 (biochemical pActivity 8.1) -> PD184988
SSTR1 (biochemical pActivity 8.14) -> PD184975
SSTR1 (biochemical pActivity 8.6); SSTR3 (biochemical pActivity 6.21) -> PD184986
SSTR2 (agonist, partial agonist; biochemical pActivity 10.3) -> L-779,976
SSTR2 (agonist; drug target) -> VELDOREOTIDE
SSTR2 (agonist; drug target); ALOX5 (inhibitor); DRD2 (modulator) -> Dopastatin
SSTR2 (binding agent) -> GALLIUM OXODOTREOTIDE GA-68
SSTR2 (binding agent) -> copper dotatate Cu-64
SSTR2 (biochemical pActivity 6.22) -> Des-AA1,2,4,5,11,12,13-[D-Trp8]SRIF
SSTR2 (biochemical pActivity 6.28); SSTR4 (biochemical pActivity 6.64) -> Des-AA1,2,4,5,6,12,13-[D-Trp8]SRIF
SSTR2 (biochemical pActivity 6.42) -> H-c[Cys-Phe-DTrp-Lys-Thr-Cys]-OH
SSTR2 (cellular pActivity 7.7) -> PD129141
SSTR2 (cellular pActivity 7.73); SSTR5 (cellular pActivity 8.25) -> PD185108
SSTR3 (agonist; biochemical pActivity 7.6) -> L-796,778
SSTR3 (agonist; biochemical pActivity 9.0) -> BN-81,674
SSTR3 (antagonist; biochemical pActivity 7.9) -> ACQ090
SSTR3 (biochemical pActivity 6.26); SSTR2 (biochemical pActivity 8.44); SSTR5 (biochemical pActivity 6.8) -> PD185664
SSTR3 (biochemical pActivity 6.35); SSTR1 (biochemical pActivity 6.14) -> Des-AA1,4,5,13-[Tyr2,D-Trp8]-SRIF
SSTR3 (biochemical pActivity 6.82); SSTR1 (biochemical pActivity 7.51) -> CH 275 (acetate)
SSTR3 (cellular pActivity 6.06); SSTR5 (cellular pActivity 6.41); SSTR2 (cellular pActivity 7.85) -> EDOTREOTIDE
SSTR4 (agonist; biochemical pActivity 7.4) -> LY3556050
SSTR4 (agonist; biochemical pActivity 7.55) -> beta3-tetrapeptide
SSTR4 (agonist; biochemical pActivity 8.15); SSTR5 (agonist); SSTR2 (agonist) -> Somatoprim
SSTR4 (agonist; biochemical pActivity 8.92; cellular pActivity 8.92) -> J-2156
SSTR4 (biochemical pActivity 6.11); SSTR3 (biochemical pActivity 6.04) -> Des-AA1,2,4,5,10,12,13-[D-Trp8]SRIF
SSTR4 (biochemical pActivity 6.38); SSTR1 (biochemical pActivity 7.35) -> PD184998
SSTR4 (biochemical pActivity 6.61); SSTR1 (biochemical pActivity 7.8) -> PD185000
SSTR4 (biochemical pActivity 6.65); SSTR3 (biochemical pActivity 5.99); SSTR1 (biochemical pActivity 8.0) -> PD184977
SSTR4 (biochemical pActivity 7.4; cellular pActivity 8.43) -> LY3556050
SSTR4 (cellular pActivity 6.34); SSTR5 (cellular pActivity 6.26); SSTR2 (cellular pActivity 8.82) -> Dotatate
SSTR5 (agonist; biochemical pActivity 8.7) -> BIM-23268
